Organism: Homo sapiens
Source: Gene Ontology annotations
Aspect: biological process
Evidence codes: IBA biological aspect of ancestor; IDA direct assay; IEA electronic annotation; IGI genetic interaction; IMP mutant phenotype

Genes annotated directly (11):
- OPTN (optineurin): involved in, IDA PMID:15837803; IMP PMID:27534431; IBA
- FHDC1 (FH2 domain containing 1): involved in, IMP PMID:26564798; IEA
- VAMP4 (vesicle associated membrane protein 4): involved in, IEA
- MYO18A (myosin XVIIIA): involved in, IMP PMID:19837035
- GORASP1 (golgi reassembly stacking protein 1): involved in, IGI with GORASP2 PMID:33301566; IEA
- TMED5 (transmembrane p24 trafficking protein 5): involved in, IMP PMID:19948005; IBA
- GOLPH3 (golgi phosphoprotein 3): involved in, IMP PMID:19837035
- TRIP11 (thyroid hormone receptor interactor 11): involved in, IMP PMID:25473115
- PRMT5 (protein arginine methyltransferase 5): involved in, IMP PMID:20421892
- GOLGA2 (golgin A2): involved in, IMP PMID:16489344; IMP PMID:17314401; IMP PMID:20421892
- GCC2 (GRIP and coiled-coil domain containing 2): involved in, IMP PMID:16885419; IMP PMID:17488291

GO term: Golgi ribbon formation
The formation of a continuous ribbon of interconnected Golgi stacks of flat cisternae.
Identifier: GO:0090161
Parent terms: is a Golgi organization
Child terms with annotated genes: asymmetric Golgi ribbon formation (2)
